# L-valine transmembrane transport

Organism: Macaca mulatta
Source: Gene Ontology annotations
Aspect: biological process
Evidence codes: IEA electronic annotation

The directed movement of L-valine across a membrane.

Genes annotated directly (1):
- SLC43A1 (solute carrier family 43 member 1): involved in, IEA

Identifier: GO:1903785
Parent terms: is a valine transport; is a L-alpha-amino acid transmembrane transport
